RNA polymerase II-specific DNA-binding transcription factor binding
Arabidopsis thaliana, Gene Ontology annotations

Binding to a sequence-specific DNA binding RNA polymerase II transcription factor, any of the factors that interact selectively and non-covalently with a specific DNA sequence in order to modulate transcription.

Identifier: GO:0061629
Synonyms: RNA polymerase II sequence-specific DNA binding transcription factor binding; RNA polymerase II sequence-specific DNA-binding transcription factor binding
Parent terms: is a DNA-binding transcription factor binding
Child terms with annotated genes: Tat protein binding (1)
Aspect: molecular function
Evidence codes: IPI physical interaction

Genes annotated directly (1):
- BBX28 (B-box type zinc finger family protein): enables, IPI with HY5 PMID:30099385

Further genes annotated to more specific terms (1):
APK2A
